GOMF_ACETYL_COA_HYDROLASE_ACTIVITY
Mus musculus, MSigDB 2026.2.Mm, GO molecular function

acetyl-CoA hydrolase activity

Exact source: GO:0003986

Members (5):
Acaa2, Acot8, Acat3, Acot9, Acot12
